Organism: Xenopus tropicalis
Source: Gene Ontology annotations
Aspect: molecular function
Evidence codes: IBA biological aspect of ancestor; IEA electronic annotation; ISS sequence or structural similarity

Genes annotated directly (4):
- ddx1 (DEAD/H-box helicase 1): enables, ISS
- lmo4 (LIM domain only 4, gene 1): enables, ISS; IEA; IBA
- lmo4.2 (LIM domain only 4, gene 2): enables, ISS; IEA; IBA
- ripply3 (ripply transcriptional repressor 3): enables, ISS

Genes annotated directly: enables, IEA (22):
cdc42bpg, crebbp, ep300, med10, med11, med12, med13, med13l, med15, med19, med20, med22, med31, med6, med7, med9, nrip1, nsd1, nsd2, ppargc1a, ppargc1b, pprc1

Genes annotated directly: enables, IEA; IBA (9):
- med18 (mediator complex subunit 18)
- med14 (mediator complex subunit 14)
- nab1 (NGFI-A binding protein 1)
- nab2 (NGFI-A binding protein 2 (EGR1 binding protein 2))
- supt20h (SPT20 homolog, SAGA complex component)
- med4 (mediator complex subunit 4)
- med1l (mediator complex subunit 1 like)
- med8 (mediator complex subunit 8)
- med17 (mediator complex subunit 17)

Genes annotated directly: enables, IBA (69):
- aff1 (AF4/FMR2 family member 1)
- aff2 (AF4/FMR2 family member 2)
- aff3 (AF4/FMR2 family member 3)
- aff4 (AF4/FMR2 family member 4)
- akirin1 (akirin 1)
- akirin2 (akirin 2)
- atf7ip
- atf7ip2
- atrx (ATRX chromatin remodeler)
- bclaf1
- bclaf3 (BCLAF1 and THRAP3 family member 3)
- camta1
- camta2
- ccar1 (cell division cycle and apoptosis regulator 1)
- dpf1 (double PHD fingers 1)
- dpf2 (double PHD fingers 2)
- dpf3 (D4, zinc and double PHD fingers, family 3)
- ewsr1 (EWS RNA binding protein 1)
- fbxl19 (F-box and leucine-rich repeat protein 19)
- fhl2 (four and a half LIM domains 2)
- fhl3 (four and a half LIM domains 3)
- fhl5 (four and a half LIM domains 5)
- fus (FUS RNA binding protein)
- gmnc (geminin coiled-coil domain containing)
- gmnn (geminin, DNA replication inhibitor)
- gon4l (gon-4-like)
- gps2 (G protein pathway suppressor 2)
- hmga2 (high mobility group AT-hook 2)
- impa2 (inositol(myo)-1(or 4)-monophosphatase 2)
- jmjd1c (jumonji domain containing 1C)
- kat6a (K(lysine) acetyltransferase 6A)
- kat7 (lysine acetyltransferase 7)
- kdm2b (lysine (K)-specific demethylase 2B)
- kdm3a (lysine (K)-specific demethylase 3A)
- kdm3b (lysine (K)-specific demethylase 3B)
- kdm7a (lysine (K)-specific demethylase 7A)
- ldb1 (LIM domain binding 1)
- ldb2 (LIM domain binding 2)
- mcidas (multiciliate differentiation and DNA synthesis associated cell cycle protein)
- med1 (mediator complex subunit 1)
- med21 (mediator complex subunit 21)
- med24 (mediator complex subunit 24)
- med26 (mediator complex subunit 26)
- med29 (mediator complex subunit 29)
- med30 (mediator complex subunit 30)
- mtdh (metadherin)
- npat (nuclear protein, ataxia-telangiectasia locus)
- pbxip1 (PBX homeobox interacting protein 1)
- phf10 (PHD finger protein 10)
- phf2 (PHD finger protein 2)
- phf8 (PHD finger protein 8)
- pias1 (protein inhibitor of activated STAT 1)
- pias2 (protein inhibitor of activated STAT 2)
- pias3 (protein inhibitor of activated STAT 3)
- pias4 (protein inhibitor of activated STAT 4)
- rad54l2 (RAD54 like 2)
- rai1 (retinoic acid induced 1)
- rybp (RING1 and YY1 binding protein)
- sap30 (Sin3A associated protein 30kDa)
- sap30l (SAP30-like)
- smarcd1 (SWI/SNF related BAF chromatin remodeling complex subunit D1)
- smarcd2 (SWI/SNF related BAF chromatin remodeling complex subunit D2)
- taf15 (TATA-box binding protein associated factor 15)
- tcerg1
- tcerg1l
- thrap3 (thyroid hormone receptor associated protein 3)
- yaf2 (YY1 associated factor 2)
- znf653 (zinc finger protein 653)
- zxdc (ZXD family zinc finger C)

Further genes annotated to more specific terms (172):
arglu1, atn1, atxn7l3, b3gnt3, basp1, bcl10, bcl9, bcl9l, bcor, bcorl1, cabin1, calcoco1, casp8ap2, cbfa2t2, cbfa2t3, cbfb, ccdc124, cdca4, cdyl, cirsr, cited1, cited2, cited4, crtc1, crtc2,
crtc3, ctbp1, ctbp2, ctbp2l, ctnnb1, daxx, dcaf6, dmap1, dyrk1a, dyrk1a.2, eny2, hcfc1, hcfc2, hdac3, hipk2, hsbp1, hsbp1l1, id2, id3, id4, irf2bp2, irf2bpl, jup, kctd10, kctd15,
kdm1a, kmt2c, kmt2d, limd1, lmcd1, lmo1, lmo2, lmo3, LOC100485144, LOC100491162, LOC100496857, LOC100498424, LOC101731378, LOC101731886, LOC105947701, LOC108648817, LOC108648819, LOC116407752, lpin1, lpin2, lpin3, maml1, maml2, maml3, med16,
med27, mideas, mier1, mier2, mier3, mrtfa, mrtfb, mta1, mta2, mybbp1a, mycbp, myocd, myos, n4bp2l2, ncoa1, ncoa2, ncoa3, ncoa4, ncoa6, ncoa7, ncor1, ncor2, nr0b1, nr0b2, parp10,
parp14, parp14.2, parp14.3, parp9, phf12, phf24, pou2af2, prkcb, prmt1, prmt8, rcor1, rcor2, rcor3, rere, rrp1b, runx1t1, sap18, scai, sertad1, sertad2, sertad3, setd3, setd4, sfmbt2, sfr1,
sin3a, sin3b, sirt1, sirt6, smarcb1, sox9, spen, sra1, ss18, ss18l1, ssbp2, ssbp3, ssbp4, sub1, supt3h, tada1, tada2a, tada2b, taf5l, taf6, taf6l, taf9b, tbl1x, tbl1xr1, tcf20,
tle1, tle2, tle4, tob1, tob2, trerf1, trim28, trip4, uri1, usp16, uxt, wbp2, wbp2nl, wtip, wwtr1, yap1, zfpm1, zfpm2, zmiz1, zmiz2, zmynd11, zmynd8

GO term: transcription coregulator activity
A transcription regulator activity that modulates the transcription of specific gene sets via binding to a DNA-binding transcription factor at a specific genomic locus, either on its own or as part of a complex. Coregulators often act by altering chromatin structure and modifications. For example, one class of transcription coregulators modifies chromatin structure through covalent modification of histones. A second class remodels the conformation of chromatin in an ATP-dependent fashion. A third class modulates interactions of DNA-bound DNA-binding transcription factors with other transcription coregulators.
Identifier: GO:0003712
Synonyms: transcription cofactor activity; transcription coreceptor activity; transcriptional co-regulator
Parent terms: is a transcription regulator activity
Child terms with annotated genes: transcription coactivator activity (102); transcription corepressor activity (90)
